Bradyrhizobium sp. RP501: curated Gene Ontology annotations
Source: UniProt-GOA
Evidence codes: ISS sequence or structural similarity

protein histidine kinase activity (molecular function, GO:0004673)
- ntrB (Sensory histidine kinase/phosphatase NtrB): enables, ISS

cytoplasm (cellular component, GO:0005737)
- ntrB: located in, ISS
- ntrC (DNA-binding transcriptional regulator NtrC): located in, ISS
